GO term: protoderm histogenesis
Species: Arabidopsis thaliana
Database: Gene Ontology annotations
Description: The formation of the primary meristem or meristematic tissue that gives rise to the epidermis.
Identifier: GO:0010068
Parent terms: is a primary meristem tissue development
Aspect: biological process
Evidence codes: IMP mutant phenotype

Genes annotated directly (1):
- ALE2 (Protein kinase superfamily protein): acts upstream of or within, IMP PMID:17376810
